Phenotype: abnormal susceptibility to autoimmune disorder
Species: Mus musculus
Database: Mouse Genome Informatics, Mammalian Phenotype annotations of single-gene genotypes
Description: a change in the likelihood that an organism will develop disease characterized by production of antibodies that react with host tissues or immune effector cells that are autoreactive to endogenous peptides
Identifier: MP:0002425
Synonyms: abnormal autoimmune disorder susceptibility; abnormal resistance to autoimmune disorder; altered susceptibility to autoimmune disorder; autoimmune disorders
Parent terms: is a autoimmune response
Child terms with annotated genes: increased susceptibility to autoimmune disorder (151); decreased susceptibility to autoimmune disorder (176)

Genes whose perturbation gives this phenotype (4):
- Bhlhe40 (basic helix-loop-helix family, member e40): Bhlhe40<tm1Tan>/Bhlhe40<tm1Tan> PMID:11668339
- Ifng (interferon gamma): Ifng<tm1Ts>/Ifng<tm1Ts> PMID:8635658
- Il2 (interleukin 2): Il2<tm1.1Flv>/Il2<tm1.1Flv> PMID:19549859
- Tsc22d3 (TSC22 domain family, member 3): Tsc22d3<tm1.2Efmd>/Y PMID:23335223

Further genes annotated to more specific terms (299):
Map4k3, Tnfrsf1b, Rasgrp4, Stat4, Rorc, Cd59a, Myd88, Socs3, Pglyrp2, Ackr4, Cd1d1, Mir140, Tnfsf10, Mmd, Cd69, Ighm, H2-Ab1, Pparg, Il1b, Irak1, Zc3h12d, Panx3, Cfb, Clec1a, Il6st,
Tnfrsf1a, Dnase1, Dgkz, Dusp10, Fcer1g, Mbp, Mirc33, Btk, Pdcd1lg2, Muc19, Bcl2l11, Slc5a2, Fyn, Cxcl10, Entpd7, Hcst, Stat6, Tnf, Usp25, Cxcr2, Tbc1d10c, Arid5a, Il2rb, Nrros, Ltb4r1,
Vdr, Acan, C9orf72, Ephb6, Fcgr3, Bsg, Rubcn, Ptprc, C1qtnf3, Mmp2, Lgals9, Ecm1, Gadd45b, Ndst2, Pla2g4a, Ptger4, Cybb, H2-T23, Zfp36, Cd28, Syt7, Coxfa4l3, Coro1a, Ptprn, Fas,
Cd74, Cd200, Syvn1, Ccl21a, Rftn1, Pik3cd, Foxp3, Trex1, Spn, Zranb1, Cyp19a1, Tlr9, Dock10, Lbr, Aif1, Fasl, Slamf9, Nfe2l2, Rasgrp1, Ciita, Cblb, Crh, Cd38, Ikzf4, Edil3,
Ctsl, Tpsb2, Lta, Pdcd1, Mcph1, Btn2a2, Pgap3, Ifngr2, Mog, C3ar1, Cd55, Il4, Irf1, Ifngr1, Socs1, H2-K1, Mmp9, Nr3c1, Tusc2, Avil, Bcl2l1, Clec4a2, Ccl4, Il9r, Ghrh,
Nek7, Ccr2, F2rl1, Tmem178, Clec4d, Il17a, C3, Rnf128, Lyn, Cd276, Tigit, Ptgs2, Adamts5, mt-Nd2, Ifih1, 1700016L21Rik, Il6, Il23r, Mta2, Cd19, Gt(ROSA)26Sor, Pglyrp1, C1qtnf6, Ghrhr, Lgals1,
Apoe, Ccr1, Cd300lf, Tbx21, Ccl2, Tcra-J, Cd86, Ccr8, Dusp22, Cfp, Clec5a, Pla1a, Lrp3, Tlr5, Il17c, Cd247, Tcra, Ptgs1, H2-D1, H2-DMa, Ffar2, Timd4, Alox5ap, Mir125a, Irak3,
Ins2, Prkcq, Tnip1, Batf, Il23a, Tlr7, Stk17b, Il13, Nfkb1, Slc1a5, Gpsm3, Tnfsf15, Ptprz1, Rel, Ghr, Pik3cg, Il21r, Il1r2, Mr1, Rpl13a, Tnfsf13, Nos2, Sell, Vsig4, Mpo,
Plcg2, Btla, Ash1l, Shcbp1, Dock8, B2m, Hr, Il17rc, Vwf, Dusp14, Ica1, Fcgr4, Cd40lg, Cd5, Mir155, Il27ra, Spp1, Il25, Hrh3, Ngfr, Lrch1, Il21, Il17f, Ncf2, Skap2,
Cd44, Nudt7, Usp15, Tyk2, Cytl1, Thop1, Nfkbib, Aire, Tnfsf4, Fpr2, E2f2, Ccr6, Ksr1, Plau, Nfatc1, Fcgr1, Tlr4, Nfil3, Lepr, Kit, Il1r1, Nlrp3, Alox5, Polb, Tarm1,
Clec4e, Igh-J, Zap70, Sod3, Vtcn1, Cx3cr1, Nod2, E2f1, Cdkn1a, Ccr7, Mertk, Ins1, Slfn8, Il27, Bmx, Fcgr2b, Cd4, Ifnb1, Flicr, Mapk3, Mpg, Traf3ip2, Lat, Sit1, Prf1,
Itgax, Tyrobp, Cd274, Dusp1, Ctsb, Ctss, Ltb4r2, Map4k1, Gpr174, Dusp2, Pdcd4, H2, Nlrp10, Fen1, Cntf, F2, Icos, Mtus1, Scarf1, Selp, Csf2, Pecam1, Ninj1, Adam8
